Organism: Homo sapiens
Source: MSigDB 2026.2.Hs, Human Phenotype Ontology

Members (24):
IDH1 POMGNT1 KIAA0586 POMT1 MICU1 GPSM2 LARGE1 SKOR2 SRPX2 PI4KA LAMA1 FKTN RXYLT1 ADGRG1 RAC1 ARMC9 COG1 PTBP1 FKRP CDC42 THOC2 B3GALNT2 BLTP1 POMT2

Gene set: HP_CEREBELLAR_DYSPLASIA
Cerebellar dysplasia. Cerebellar dysplasia (abnormal growth or development) is defined by abnormal cerebellar foliation, white matter arborization, and gray-white matter junction. Cerebellar dysplasia is a neuroimaging finding that describes abnormalities of both the cerebellar cortex and white matter and is associated with variable neurodevelopmental outcome. Dysplasia may globally involve the cerebellum or affect only one cerebellar hemisphere. In addition, cerebellar dysplasia may be associated with cortical/subcortical cysts. [https://orcid.org/0000-0002-0736-9199, PMID:25105227, PMID:27160001]
Exact source: HP:0007033
